# gastro-intestinal system smooth muscle contraction

Organism: Homo sapiens
Source: Harmonizome dataset GO Biological Process Annotations 2015
Set type: biological process

A process in which force is generated within smooth muscle tissue, resulting in a change in muscle geometry. This process occurs in the gastro-intestinal system. Force generation involves a chemo-mechanical energy conversion step that is carried out by the actin/myosin complex activity, which generates force through ATP hydrolysis. The gastro-intestinal system generally refers to the digestive structures stretching from the mouth to anus, but does not include the accessory glandular organs (liver, pancreas and biliary tract). (Gene Ontology, GO_0014831)

Genes (5):
- TACR2 (tachykinin receptor 2)
- HTR2B (5-hydroxytryptamine receptor 2B)
- HTR1D (5-hydroxytryptamine receptor 1D)
- SULF1 (sulfatase 1)
- SULF2 (sulfatase 2)

Link: http://amigo.geneontology.org/amigo/term/GO:0014831
